Relations of Homo sapiens PANK4 in MSigDB transcription factor motif sets, through Pathway Commons

PANK4 has its expression controlled by POU2F1; POU3F2; POU6F1; SP1.